CCLF UPGI 0005 T
Homo sapiens, Enrichr library DepMap CRISPR GeneDependency CellLines 2023

Set type: genes whose CRISPR knockout reduces the fitness of a cancer cell line
Resource: https://depmap.org/

Genes (569):
AARS2 ABCD1 ACAD9 ACOX1 ADAT3 ADCK2 ADNP ADSS2 AGAP2 AHCYL1 AHNAK AIFM1 AKT1 ALG10B ALG8 AMOTL2 ANKRD11 ANKRD17 ANKRD49 ANXA7 AP1M1 AQP12B ARF1 ARF3 ARF6
ARHGAP1 ARHGAP11A ARHGAP21 ARHGEF7 ARID2 ARID5B ARMC5 ASH1L ATAD5 ATIC ATP13A1 ATP23 ATP2C1 ATP5ME ATP5MG ATRX B3GALT6 B3GAT3 B4GALT7 BAP1 BAZ1B BCAP31 BCL6 BCS1L BEND3
BIRC2 BLTP2 BRD7 BRI3 BRPF1 BTAF1 C11orf86 C17orf58 C19orf25 C3orf38 CA5A CAD CAMLG CAND1 CARM1 CARS2 CASZ1 CCDC25 CCDC9 CDC42SE1 CDK13 CDK5RAP3 CDK6 CENPP CEP131
CEP350 CEP43 CEP55 CERS2 CFAP410 CHCHD5 CHD1 CHKA CITED4 CKS2 CLINT1 CLUH CMC1 CNIH4 COA6 COA7 COASY COIL COMT COMTD1 COQ10B COQ2 COQ7 COX4I1 COX5B
COX6B1 COX6C COXFA4 CPAMD8 CPOX CRAMP1 CREBBP CRK CROCC CRYGD CSNK1D CTAGE9 CTC1 CTDNEP1 CTXN1 CWC25 CXCL2 CYB5B CYC1 CYFIP1 DCAF15 DCPS DERL2 DET1 DHX29
DHX30 DIP2B DLST DMRTB1 DNAAF5 DNAJA1 DNAJB12 DNAJB6 DND1 DNLZ DOCK5 DOLK DOT1L DPH1 DPH2 DPH5 DPH6 DRAP1 DUSP13B DUSP29 DUSP4 DUSP8 EAF1 EARS2 EFR3A
EGFR EGR2 EHMT2 EIF3K EIF3L EIF4E2 EIF4H EIF5AL1 ELAVL1 ELF2 ELF3 ELMO2 ELOF1 ENSA EP300 EPC1 ERBB2 ERCC6L EXT1 EXT2 EXTL2 EXTL3 FAF2 FAM229A FASN
FASTKD4 FITM2 FOSL1 FOXA1 FOXK1 FUCA1 GAB1 GART GATAD2B GCN1 GET1 GFM1 GLMN GLRX3 GNG5 GOLGA6L6 GOLGA8N GOLGA8R GPAT2 GPATCH1 GPI GPR132 GRK2 GTF2H5 H1-2
H2AC8 H3-4 HBEGF HEATR3 HECTD1 HEXIM1 HIGD2A HIKESHI HNRNPA1 HNRNPA2B1 HS2ST1 HSP90AA1 HSPA13 HTR1B HUS1 IBA57 ICE2 IDH3A IER3IP1 IMMT INHBE INPP5A INTS10 INTS13 INTS14
INTS15 IPO5 IPPK IQGAP3 IREB2 ISCA1 IST1 ITGA5 ITGAV ITGB5 JMJD6 KAT6B KATNB1 KCNJ9 KCTD10 KDM8 KDSR KEAP1 KHSRP KIF15 KLF16 KLF4 KLF5 KMT2A KPNA2
KRABD5 KRAS KRT1 KRT83 KRTAP10-9 KRTAP5-1 KRTAP5-3 KRTAP9-6 LAMTOR1 LARS2 LCMT1 LIG1 LRRC37A3 LRRTM3 LSM12 LUC7L2 MALL MAP1LC3B MAPK1 MAPKAP1 MARCHF5 MARCHF9 MAT1A MBTD1 MED10
MED15 MED19 MED23 MED24 MED25 MED7 METTL1 METTL17 MICOS10 MIOS MLLT3 MPRIP MRE11 MRM2 MRPL11 MRPL12 MRPL17 MRPL23 MRPL24 MRPL28 MRPL46 MRPL50 MRPL54 MRPL58 MRPS2
MRPS25 MRPS26 MRPS27 MRPS6 MRPS9 MSL1 MTA2 MTFMT MTIF2 MTO1 MTRF1L MYBL2 MYG1 NAA35 NAA38 NABP2 NCKAP1 NCKAP5L NCOA4 NCOA6 NCOR2 NDE1 NDST2 NDUFA1 NDUFA10
NDUFA13 NDUFA2 NDUFA6 NDUFA8 NDUFAF3 NDUFAF4 NDUFAF7 NDUFB4 NDUFB8 NDUFS2 NDUFV1 NEK1 NF2 NFATC2IP NFIC NFKBIE NME2 NOA1 NOS1AP NRDC NSMCE1 NSMCE2 NSUN4 NUP188 NUTM2A
NXT1 OR1D5 OR1E2 OR6C6 OSBPL9 OST4 OTUD5 OXSM PAK2 PARS2 PAXIP1 PC PCNT PCNX3 PDCD6IP PDGFRA PDPR PEX6 PGLS PGM3 PGP PHF12 PI4KB PIAS1 PIK3CB
PITRM1 PLAC9 PLEKHM1 PMM2 PMVK POLR2M PPA2 PPARGC1B PPIF PPIH PRAMEF18 PRDM10 PRDM16 PRUNE1 PSMG1 PTBP1 PTK2 PTP4A1 PTTG1 PYURF QRICH1 QRSL1 RAB10 RAB13 RAB6A
RAB7A RABIF RAD54L2 RAF1 RANBP1 RANBP3 RASA4 RBM12 RBM18 RBM26 RBM47 RELA RGPD4 RICTOR RILP RMI2 RNASEH2A RNASEH2C RNF168 RNF31 RNH1 ROCK2 RPIA RPRD1B RPRD2
RRAGA RRAGC RSAD1 RSPH9 RTN4IP1 RTTN S100A14 SAMD8 SCAF8 SCG5 SCNM1 SCYL1 SDHAF1 SDHB SEC23A SEPHS1 SEPHS2 SEPTIN2 SETDB1 SFTPA1 SH2D4B SHC1 SHOC2 SIAH1 SIGLEC11
SIVA1 SLC25A10 SLC25A38 SLC25A5 SLC2A1 SLC35B2 SLC38A2 SLC39A10 SLC7A5 SLIRP SLMAP SMARCA4 SMARCD1 SMIM3 SNRNP48 SNRPA SOS1 SOX2 SOX9 SP2 SPAG9 SPCS1 SREBF1 SSBP1 STAG2
STAMBP STK40 STN1 STXBP3 SUPT7L SUZ12 SYNPO2L TACC3 TADA1 TADA2B TAF5L TAF6L TBL1XR1 TECR TEDC1 TEDC2 TEN1 TET1 TGFBR1 TGFBR2 THOC6 TIMM8A TIMMDC1 TIPARP TKT
TMEM14B TMEM165 TMEM167A TMEM201 TMEM41A TOMM70 TOR2A TRAF2 TRMT6 TRNAU1AP TRUB2 TSPAN14 TSPYL5 TUBD1 TUBE1 TUFM TXNDC17 TXNRD1 TYRO3 UBA5 UBE2A UBE2G2 UBE2H UBE2K UBE2O
UBE2V1 UBR5 UFC1 UFL1 UFM1 UGP2 UMPS UNC45A UQCRB UQCRQ USE1 USP1 UXS1 VCL VOPP1 VPS16 VPS36 VPS39 VPS45 VPS4A VPS52 VPS54 WARS2 WDR26 WDR44
WDR48 WDTC1 XPR1 XRCC2 YAP1 YIPF3 YPEL1 ZBTB7A ZC3H10 ZFP36L2 ZFPM1 ZMIZ1 ZMYM2 ZNF143 ZNF593 ZNF644 ZNRD2 ZRANB2 ZSWIM8
